Organism: Homo sapiens
Source: Harmonizome dataset DisGeNET Gene-Phenotype Associations
Set type: phenotype
Association: gene-phenotype associations curated from genetic association studies
Measurement: genetic association by data aggregation from genome-wide association and other genetic association studies

Genes (7):
HTR2A, SLC25A13, DRD2, PDYN, CP, OPRM1, PPP1R1B

Gene list: Asterixis
Link: https://www.disgenet.org/browser/0/1/0/C0232766
